# Assembly of the pre-replicative complex

Organism: Rattus norvegicus
Source: Reactome, Enrichment Map gene sets
Note: members projected from human orthologs

Genes (89):
Psmd12, Mcm3, Orc1, Ube2s, H4c1, Psmd7, Kpna6, Mcm4, Cdc23, Mcm2, Psma4, Psmd3, Psmd14, Psmc4, Psmb4, Anapc10, Psmb7, Psma5, H2ab2, Anapc7, Psmd13, Orc5, Orc4, Psma7, H2ax,
Ube2c, H3f3b, ENSRNOG00000062927, Psmb6l1, Psmb3, Mcm7, Psmd8, Cdc16, Psmd1, Anapc16, Orc6, Psmc6, Mcm5, Psmb1, H2ac4, H2az2, Psmc1, Kpna1, Mcm8, Hist1h2bo, Hist1h2bc, Ubbl1, Anapc5, Anapc2, H3c15,
Psma6, Ube2e1, H2bc12, H2aj, ENSRNOG00000066901, Psmc2, Cdc6, Fzr1, Psmd2, H2ac18, Hist1h2bq, Ube2d1, Psma1, Psmb2, Cdc26, Orc3, Cdc27, Ubb, Psmd11, Psmd6, Psmc5, Anapc4, H2bc27, Psma3, Psma2,
H2ac10, Gmnn, Rps27a, Orc2, Adrm1, Psmb6, H2bc1, Psmb5, Anapc1, Kpnb1, Anapc15, Ubc, Psmc3, Cdt1

Identifier: 10183675
